# GOBP_EYELID_DEVELOPMENT_IN_CAMERA_TYPE_EYE

Organism: Homo sapiens
Source: MSigDB 2026.2.Hs, GO biological process

eyelid development in camera-type eye

Members (9):
- INHBA (inhibin subunit beta A)
- HDAC2 (histone deacetylase 2)
- SOX11 (SRY-box transcription factor 11)
- HDAC1 (histone deacetylase 1)
- TFAP2A (transcription factor AP-2 alpha)
- PRICKLE1 (prickle planar cell polarity protein 1)
- TWIST1 (twist family bHLH transcription factor 1)
- OSR2 (odd-skipped related transciption factor 2)
- STRA6 (signaling receptor and transporter of retinol STRA6)

Exact source: GO:0061029
